polyprenal reductase activity
Xenopus tropicalis, Gene Ontology annotations

Catalysis of the reaction: ditrans,polycis-polyprenal+ H+ + NADPH = ditrans,polycis-dolichal+ NADP.

Identifier: GO:0160198
Parent terms: is a oxidoreductase activity, acting on the CH-CH group of donors, NAD or NADP as acceptor
Aspect: molecular function
Evidence codes: IBA biological aspect of ancestor; IEA electronic annotation; ISS sequence or structural similarity

Genes annotated directly (1):
- srd5a3 (steroid 5 alpha-reductase 3): enables, IEA; ISS; IBA
